# lymph vessel morphogenesis (GO:0036303)

Organism: Danio rerio
Source: FishEnrichr library GO Biological Process GeneRIF Predicted zscore
Set type: genes predicted for the term from their co-expression with genes already linked to it

Genes (104):
- acvrl1 (activin A receptor like type 1)
- ahr2 (aryl hydrocarbon receptor 2)
- angptl1a (angiopoietin like 1a)
- apln (apelin)
- atoh8 (atonal bHLH transcription factor 8)
- cav1 (caveolin 1)
- cavin1b (caveolae associated protein 1b)
- cbfb (core-binding factor subunit beta)
- ccbe1 (collagen and calcium binding EGF domains 1)
- ccdc80 (coiled-coil domain containing 80)
- cd2ap (CD2 associated protein)
- clu (clusterin)
- col12a1a (collagen, type XII, alpha 1a)
- col12a1b (collagen, type XII, alpha 1b)
- col1a1b (collagen, type I, alpha 1b)
- creb3l2 (cAMP responsive element binding protein 3 like 2)
- csf3a (colony stimulating factor 3 (granulocyte) a)
- ctsk (cathepsin K)
- cxcl12a (C-X-C motif chemokine ligand 12a)
- cxcl18b (chemokine (C-X-C motif) ligand 18b)
- cyp26b1 (cytochrome P450 family 26 subfamily B member 1)
- ddit3 (DNA damage inducible transcript 3)
- dlc (deltaC)
- dpt (dermatopontin)
- dusp6 (dual specificity phosphatase 6)
- dysf (dysferlin, limb girdle muscular dystrophy 2B (autosomal recessive))
- egr1 (early growth response 1)
- ehd1b (EH domain containing 1b)
- eng (endoglin)
- entpd1 (ectonucleoside triphosphate diphosphohydrolase 1)
- f10 (coagulation factor X)
- fhl1b (four and a half LIM domains 1b)
- flna (filamin A, alpha (actin binding protein 280))
- flt4 (fms related receptor tyrosine kinase 4)
- fn1a (fibronectin 1a)
- fn1b (fibronectin 1b)
- fzd2 (frizzled class receptor 2)
- gas6 (growth arrest specific 6)
- gfi1b (growth factor independent 1B transcriptional repressor)
- ghrb (growth hormone receptor b)
- gna12a (G protein subunit alpha 12a)
- grna (granulin a)
- havcr1 (hepatitis A virus cellular receptor 1)
- hmox1a (heme oxygenase 1a)
- hspg2 (heparan sulfate proteoglycan 2)
- igf2b (insulin like growth factor 2b)
- il4r.1 (interleukin 4 receptor, tandem duplicate 1)
- il6st (interleukin 6 cytokine family signal transduce)
- inppl1b (inositol polyphosphate phosphatase-like 1b)
- itchb (itchy E3 ubiquitin protein ligase b)
- itgb1a (integrin subunit beta 1a)
- jdp2b (Jun dimerization protein 2b)
- jun (Jun proto-oncogene, AP-1 transcription factor subunit)
- kank3 (KN motif and ankyrin repeat domains 3)
- klf6a (KLF transcription factor 6a)
- krt8 (keratin 8)
- loxl3b (lysyl oxidase like 3b)
- lpp (LIM domain containing preferred translocation partner in lipoma)
- ltbp3 (latent transforming growth factor beta binding protein 3)
- lyn (LYN proto-oncogene, Src family tyrosine kinase)
- macf1a (microtubule actin crosslinking factor 1a)
- mcamb (melanoma cell adhesion molecule b)
- mdka (midkine a)
- meis1b (Meis homeobox 1 b)
- mmp14a (matrix metallopeptidase 14a (membrane-inserted))
- mmp14b (matrix metallopeptidase 14b (membrane-inserted))
- mmp15a (matrix metallopeptidase 15a)
- mmp2 (matrix metallopeptidase 2)
- mpeg1.1 (macrophage expressed 1, tandem duplicate 1)
- msna (moesin a)
- myh11a (myosin, heavy chain 11a, smooth muscle)
- myo18ab (myosin XVIIIA b)
- myo1cb (myosin Ic, paralog b)
- net1 (neuroepithelial cell transforming 1)
- optn (optineurin)
- pdgfrb (platelet-derived growth factor receptor, beta polypeptide)
- piezo1 (piezo type mechanosensitive ion channel component 1 (Er blood group))
- plxnb2a.1 (plexin b2a, tandem duplicate 1)
- prkar1aa (protein kinase, cAMP-dependent, regulatory, type I, alpha (tissue specific extinguisher 1) a)
- ptges (prostaglandin E synthase)
- rab1ab (RAB1A, member RAS oncogene family b)
- rbp4 (retinol binding protein 4, plasma)
- rock2a (rho-associated, coiled-coil containing protein kinase 2a)
- sdc2 (syndecan 2)
- slc20a1b (solute carrier family 20 member 1b)
- slc7a7 (solute carrier family 7 member 7)
- smad1 (SMAD family member 1)
- socs3a (suppressor of cytokine signaling 3a)
- sparc (secreted protein, acidic, cysteine-rich (osteonectin))
- svep1 (sushi, von Willebrand factor type A, EGF and pentraxin domain containing 1)
- tgfb1b (transforming growth factor, beta 1b)
- tgfb3 (transforming growth factor, beta 3)
- tnfrsf1a (tumor necrosis factor receptor superfamily, member 1a)
- tp53bp2a (tumor protein p53 binding protein, 2a)
- tpm3 (tropomyosin 3)
- tpm4a (tropomyosin 4a)
- trib3 (tribbles pseudokinase 3)
- trpv1 (transient receptor potential cation channel, subfamily V, member 1)
- trpv4 (transient receptor potential cation channel, subfamily V, member 4)
- tspan36 (tetraspanin 36)
- vclb (vinculin b)
- wls (Wnt ligand secretion mediator)
- wt1b (WT1 transcription factor b)
- yap1 (Yes1 associated transcriptional regulator)
